Organism: Gallus gallus
Source: Gene Ontology annotations
Aspect: molecular function
Evidence codes: IBA biological aspect of ancestor; IEA electronic annotation; ISS sequence or structural similarity

Genes annotated directly (3):
- HSPB1 (heat shock protein family B (small) member 1): enables, IEA; ISS
- RIC8A (RIC8 guanine nucleotide exchange factor A): enables, IBA; IEA; ISS
- WDR83OS (WD repeat domain 83 opposite strand): enables, IEA; ISS; IBA

Genes annotated directly: enables, IBA; IEA (6):
- A0A8V1AFM6
- FKBP8 (FK506 binding protein 8)
- HSPA5 (heat shock 70kDa protein 5 (glucose-regulated protein, 78kDa))
- HSPA8 (heat shock protein family A (Hsp70) member 8)
- RIC3
- RIC8B (RIC8 guanine nucleotide exchange factor B)

Genes annotated directly: enables, IEA (20):
- AHSA1 (activator of Hsp90 ATPase activity 1)
- CALR (calreticulin)
- CALR3 (calreticulin 3)
- CCT2 (chaperonin containing TCP1 subunit 2)
- CCT4 (chaperonin containing TCP1 subunit 4)
- CCT7 (chaperonin containing TCP1 subunit 7)
- CCT8 (chaperonin containing TCP1 subunit 8)
- CD74 (CD74 molecule)
- CLGN (calmegin)
- COA3 (cytochrome c oxidase assembly factor 3)
- COX14 (COX14, cytochrome c oxidase assembly factor)
- HSP90AB1 (heat shock protein 90 alpha family class B member 1)
- HSP90B1 (heat shock protein 90 beta family member 1)
- HSPE1 (heat shock protein family E (Hsp10) member 1)
- HYPK (huntingtin interacting protein K)
- LOC121107545 (prefoldin subunit 2-like)
- MESDC2 (mesoderm development candidate 2)
- PDIA3 (protein disulfide isomerase family A member 3)
- SUMF2 (sulfatase modifying factor 2)
- ZMYND10 (zinc finger MYND-type containing 10)

Genes annotated directly: enables, IBA (12):
A0A8V0X6B3, A0A8V0YJG8, CDC123, DNAJB6, DNLZ, HSPA13, HSPA14, HSPA2, HSPA9, LYRM7, PBDC1, PSMD9

Further genes annotated to more specific terms (11):
- HSPD1 (heat shock protein family D (Hsp60) member 1)
- TRAP1 (TNF receptor associated protein 1)
- TCP1 (t-complex 1)
- DNAJA3 (DnaJ heat shock protein family (Hsp40) member A3)
- CLPX
- CCT5 (chaperonin containing TCP1 subunit 5)
- CCT6A (chaperonin containing TCP1 subunit 6A)
- CCT3 (chaperonin containing TCP1 subunit 3)
- LONP1 (lon peptidase 1, mitochondrial)
- HSP90AA1 (heat shock protein 90 alpha family class A member 1)
- TOR1A (torsin family 1 member A)

GO term: protein folding chaperone
Binding to a protein or a protein-containing complex to assist the protein folding process.
Identifier: GO:0044183
Synonyms: protein binding involved in protein folding
Parent terms: is a molecular_function
Child terms with annotated genes: ATP-dependent protein folding chaperone (18)
